# fat pad development (GO:0060613)

Organism: Mus musculus
Source: miEAA, GO Annotations indirect mature

microRNAs (55):
mmu-let-7a-5p, mmu-let-7b-5p, mmu-miR-10a-5p, mmu-miR-10b-5p, mmu-miR-1195, mmu-miR-1199-5p, mmu-miR-130a-3p, mmu-miR-130b-3p, mmu-miR-132-3p, mmu-miR-136-5p, mmu-miR-148a-3p, mmu-miR-148b-3p, mmu-miR-151-5p, mmu-miR-152-3p, mmu-miR-155-5p, mmu-miR-181a-5p, mmu-miR-186-5p, mmu-miR-196a-5p, mmu-miR-212-3p, mmu-miR-223-3p, mmu-miR-290a-5p, mmu-miR-292a-5p, mmu-miR-298-5p, mmu-miR-301a-3p, mmu-miR-301b-3p,
mmu-miR-3080-3p, mmu-miR-3082-5p, mmu-miR-3089-5p, mmu-miR-30e-5p, mmu-miR-329-3p, mmu-miR-33-5p, mmu-miR-339-5p, mmu-miR-340-5p, mmu-miR-3473c, mmu-miR-34b-5p, mmu-miR-362-3p, mmu-miR-362-5p, mmu-miR-377-3p, mmu-miR-425-5p, mmu-miR-466f-3p, mmu-miR-466i-3p, mmu-miR-5101, mmu-miR-5135, mmu-miR-541-5p, mmu-miR-546, mmu-miR-669a-3-3p, mmu-miR-669a-3p, mmu-miR-669o-3p, mmu-miR-695, mmu-miR-706,
mmu-miR-709, mmu-miR-721, mmu-miR-876-5p, mmu-miR-883a-3p, mmu-miR-883b-3p
